# Molluscum contagiosum virus subtype 1 MC061R (gene: MC061R)

Organism: Homo sapiens
Source: Enrichr library Virus-Host PPI P-HIPSTer 2020
Set type: human proteins that interact, or are predicted to interact, with a virus or viral protein
Resource: http://phipster.org/

Genes (34):
YWHAH, RAD23B, APP, YWHAB, SFN, FN1, BAG3, UBD, YWHAE, CUL1, GSK3B, NPM1, SQSTM1, CDK2, POLR2B, ATM, TARS1, POLR2C, YWHAQ, GRB2, POLR2J, YWHAZ, ESR1, POLR1C, STAT3,
VARS1, SRC, EP300, STAT1, POLR3B, YWHAG, UBC, POLR2J2, MSN
